Organism: Mus musculus
Source: miEAA, KEGG mature

microRNAs (161):
mmu-let-7b-5p, mmu-miR-101a-3p, mmu-miR-103-3p, mmu-miR-106a-5p, mmu-miR-106b-5p, mmu-miR-1192, mmu-miR-1195, mmu-miR-1198-5p, mmu-miR-122-5p, mmu-miR-124-3p, mmu-miR-125a-5p, mmu-miR-125b-1-3p, mmu-miR-125b-5p, mmu-miR-126a-3p, mmu-miR-126a-5p, mmu-miR-128-3p, mmu-miR-129-5p, mmu-miR-130a-3p, mmu-miR-130b-3p, mmu-miR-132-3p, mmu-miR-133a-3p, mmu-miR-134-5p, mmu-miR-135a-2-3p, mmu-miR-136-5p, mmu-miR-141-3p,
mmu-miR-142a-3p, mmu-miR-143-3p, mmu-miR-145a-5p, mmu-miR-146a-5p, mmu-miR-146b-5p, mmu-miR-149-5p, mmu-miR-150-5p, mmu-miR-155-3p, mmu-miR-155-5p, mmu-miR-15a-5p, mmu-miR-16-5p, mmu-miR-17-5p, mmu-miR-181a-5p, mmu-miR-182-5p, mmu-miR-184-3p, mmu-miR-1843a-5p, mmu-miR-1896, mmu-miR-1897-5p, mmu-miR-1898, mmu-miR-1903, mmu-miR-1927, mmu-miR-1949, mmu-miR-1955-3p, mmu-miR-195a-5p, mmu-miR-199a-3p,
mmu-miR-19b-3p, mmu-miR-1b-5p, mmu-miR-200b-3p, mmu-miR-200c-3p, mmu-miR-203-3p, mmu-miR-205-5p, mmu-miR-207, mmu-miR-208a-3p, mmu-miR-208a-5p, mmu-miR-208b-3p, mmu-miR-20a-5p, mmu-miR-212-3p, mmu-miR-214-3p, mmu-miR-216a-5p, mmu-miR-223-3p, mmu-miR-23a-3p, mmu-miR-26a-5p, mmu-miR-28a-5p, mmu-miR-291b-3p, mmu-miR-296-5p, mmu-miR-297a-5p, mmu-miR-297b-3p, mmu-miR-29b-1-5p, mmu-miR-29b-3p, mmu-miR-29c-3p,
mmu-miR-301a-3p, mmu-miR-301b-3p, mmu-miR-302a-3p, mmu-miR-3060-3p, mmu-miR-3064-5p, mmu-miR-3082-3p, mmu-miR-3085-3p, mmu-miR-3089-5p, mmu-miR-3095-5p, mmu-miR-30e-5p, mmu-miR-3102-3p, mmu-miR-324-3p, mmu-miR-329-3p, mmu-miR-340-5p, mmu-miR-342-5p, mmu-miR-344-3p, mmu-miR-344f-3p, mmu-miR-3473c, mmu-miR-34a-3p, mmu-miR-34a-5p, mmu-miR-351-5p, mmu-miR-3572-3p, mmu-miR-362-3p, mmu-miR-362-5p, mmu-miR-375-3p,
mmu-miR-376b-3p, mmu-miR-378a-3p, mmu-miR-381-3p, mmu-miR-3971, mmu-miR-425-5p, mmu-miR-449a-5p, mmu-miR-450b-3p, mmu-miR-451a, mmu-miR-466a-3p, mmu-miR-466b-3p, mmu-miR-466c-3p, mmu-miR-466d-3p, mmu-miR-466d-5p, mmu-miR-466e-3p, mmu-miR-466f-3p, mmu-miR-466g, mmu-miR-466i-3p, mmu-miR-466i-5p, mmu-miR-466k, mmu-miR-466l-3p, mmu-miR-466l-5p, mmu-miR-466m-3p, mmu-miR-466n-3p, mmu-miR-466o-3p, mmu-miR-466p-3p,
mmu-miR-466q, mmu-miR-467f, mmu-miR-467g, mmu-miR-483-5p, mmu-miR-486a-5p, mmu-miR-486b-5p, mmu-miR-495-3p, mmu-miR-497a-5p, mmu-miR-499-5p, mmu-miR-503-5p, mmu-miR-5101, mmu-miR-5110, mmu-miR-5113, mmu-miR-5135, mmu-miR-539-3p, mmu-miR-540-3p, mmu-miR-664-3p, mmu-miR-669a-3-3p, mmu-miR-669a-3p, mmu-miR-669b-5p, mmu-miR-669c-3p, mmu-miR-669f-3p, mmu-miR-669m-3p, mmu-miR-669o-3p, mmu-miR-692,
mmu-miR-705, mmu-miR-708-5p, mmu-miR-709, mmu-miR-758-3p, mmu-miR-7b-5p, mmu-miR-873a-5p, mmu-miR-875-5p, mmu-miR-878-5p, mmu-miR-9-5p, mmu-miR-93-5p, mmu-miR-96-3p

microRNA set: Prolactin signaling pathway
